Organism: Homo sapiens
Source: Human Protein Atlas (part 2 of 4)

Genes, continued:
- EIF3B: (validated, p 4.71e-9)
- EIF3CL: (potential, p 5.70e-5)
- EIF3D: (validated, p 1.43e-4)
- EIF3E: (potential, p 2.44e-4)
- EIF3M (eukaryotic translation initiation factor 3 subunit M): (validated, p 7.29e-8)
- EIF4A1: (potential, p 2.75e-4)
- EIF4A3: (validated, p 2.57e-4)
- EIF4E: (potential, p 9.29e-6)
- EIF4E2: (validated, p 2.59e-5)
- EIF4EBP1: (potential, p 9.01e-4)
- EIF4ENIF1: (potential, p 1.61e-4)
- EIF4G2 (eukaryotic translation initiation factor 4 gamma 2): (potential, p 2.40e-4)
- EIF4G3: (potential, p 6.14e-4)
- EIF5B: (potential, p 8.54e-11)
- EIF6: (validated, p 1.21e-5)
- EIPR1: (potential, p 2.31e-7)
- ELMO2: (potential, p 8.80e-5)
- ELOA: (potential, p 2.02e-6)
- ELOC: (potential, p 5.90e-4)
- ELOF1: (potential, p 6.88e-5)
- ELOVL1: (potential, p 5.95e-8)
- ELP4: (potential, p 1.78e-4)
- EMC1: (potential, p 1.42e-6)
- EMC8: (potential, p 3.05e-7)
- EME1: (validated, p 1.91e-4)
- EMG1: (validated, p 2.15e-4)
- ENO1: (validated, p 8.23e-8)
- ENOPH1: (potential, p 1.06e-5)
- ENSG00000256500: (potential, p 2.12e-5)
- ENSG00000258989: (potential, p 1.83e-5)
- ENSG00000274944: (potential, p 3.97e-4)
- ENSG00000283809: (potential, p 6.78e-6)
- ENSG00000284776: (potential, p 1.47e-4)
- ENSG00000287856: (potential, p 1.07e-5)
- ENTPD2: (potential, p 2.57e-5)
- ENTPD6: (potential, p 8.82e-4)
- ENTR1: (potential, p 6.49e-4)
- EOGT: (potential, p 5.46e-4)
- EOLA2: (potential, p 1.02e-4)
- EP400: (potential, p 1.14e-5)
- EPO: (potential, p 2.74e-5)
- EPS8L3: (potential, p 2.14e-6)
- ERAL1: (validated, p 4.78e-4)
- ERBB3: (potential, p 2.29e-4)
- ERCC1: (potential, p 5.03e-4)
- ERCC3: (potential, p 3.43e-4)
- ERGIC3 (ERGIC and golgi 3): (validated, p 1.44e-7)
- ERH: (validated, p 1.40e-4)
- ERI1: (potential, p 9.69e-4)
- ERI3 (ERI1 exoribonuclease family member 3): (validated, p 2.50e-6)
- ERO1A: (potential, p 1.95e-4)
- ERP29: (validated, p 2.13e-5)
- ERVK3-1: (potential, p 1.78e-6)
- ESF1: (potential, p 9.78e-7)
- ESPL1: (potential, p 2.77e-4)
- ETF1: (potential, p 3.44e-4)
- ETV1: (potential, p 1.40e-6)
- ETV4: (potential, p 7.48e-5)
- ETV5 (ETS variant transcription factor 5): (potential, p 8.67e-10)
- EVA1B: (potential, p 4.27e-4)
- EWSR1: (potential, p 6.65e-8)
- EXO1: (validated, p 1.01e-5)
- EXO5: (potential, p 2.85e-5)
- EXOC1: (potential, p 3.11e-4)
- EXOSC1: (potential, p 5.62e-4)
- EXOSC10: (validated, p 4.83e-7)
- EXOSC2: (potential, p 1.01e-5)
- EXOSC3: (potential, p 1.27e-4)
- EXOSC9: (potential, p 4.81e-4)
- EXT2: (potential, p 5.81e-4)
- EXTL2 (exostosin like glycosyltransferase 2): (potential, p 3.82e-5)
- EXTL3 (exostosin like glycosyltransferase 3): (potential, p 4.24e-5)
- EYA3: (potential, p 6.92e-4)
- EZH2: (validated, p 1.91e-7)
- FAAP20: (potential, p 2.34e-4)
- FABP3: (potential, p 5.96e-4)
- FABP5: (potential, p 5.74e-6)
- FABP6: (validated, p 7.34e-6)
- FABP7: (potential, p 7.16e-4)
- FADS3: (potential, p 7.60e-4)
- FAF1: (validated, p 1.52e-5)
- FAF2: (potential, p 9.29e-4)
- FAIM: (potential, p 3.51e-5)
- FAM110A: (potential, p 5.00e-4)
- FAM111B: (potential, p 1.80e-4)
- FAM120AOS: (potential, p 5.45e-5)
- FAM120C: (potential, p 1.40e-4)
- FAM156B: (potential, p 1.15e-4)
- FAM161B: (potential, p 5.82e-4)
- FAM216A: (potential, p 2.39e-4)
- FAM217B: (potential, p 3.59e-5)
- FAM219A: (potential, p 1.04e-6)
- FAM220A: (potential, p 6.65e-6)
- FAM221A: (potential, p 7.68e-4)
- FAM222B: (potential, p 2.66e-5)
- FAM241B: (potential, p 2.34e-4)
- FAM24B: (validated, p 4.85e-6)
- FAM32A: (validated, p 2.41e-4)
- FAM50A: (validated, p 7.61e-6)
- FAM89B (family with sequence similarity 89 member B): (potential, p 8.99e-4)
- FANCE: (validated, p 1.36e-8)
- FANCG: (potential, p 2.30e-4)
- FANCI: (validated, p 2.59e-5)
- FANCL: (potential, p 1.10e-7)
- FARSB: (validated, p 4.60e-13)
- FASTKD2: (potential, p 7.87e-4)
- FASTKD3: (potential, p 1.35e-4)
- FASTKD4: (validated, p 1.03e-4)
- FASTKD5: (potential, p 1.66e-4)
- FBH1: (potential, p 2.54e-5)
- FBL (fibrillarin rRNA 2'-O-methyltransferase): (validated, p 6.00e-6)
- FBRS: (potential, p 1.71e-4)
- FBXL12: (potential, p 7.20e-5)
- FBXL18: (potential, p 2.69e-6)
- FBXL19: (potential, p 1.96e-4)
- FBXL7: (potential, p 1.14e-4)
- FBXO10: (potential, p 1.34e-4)
- FBXO30: (potential, p 5.05e-7)
- FBXO42: (potential, p 6.98e-5)
- FBXO45: (validated, p 4.87e-4)
- FBXO46: (potential, p 2.59e-6)
- FBXO5: (validated, p 8.79e-9)
- FBXW9: (potential, p 3.87e-5)
- FCF1: (potential, p 6.39e-4)
- FCGBP: (potential, p 1.12e-5)
- FDFT1: (validated, p 2.46e-4)
- FDX2: (potential, p 3.96e-4)
- FEN1: (validated, p 1.03e-6)
- FERRY3: (potential, p 2.26e-4)
- FEZ2: (potential, p 9.86e-6)
- FHL3: (potential, p 5.20e-5)
- FIBP: (potential, p 7.50e-4)
- FIGNL1: (potential, p 1.20e-4)
- FKBP1A: (validated, p 2.53e-7)
- FKBP4: (validated, p 4.21e-5)
- FKBP9: (potential, p 6.55e-4)
- FKTN: (potential, p 6.46e-4)
- FLOT1: (validated, p 7.93e-4)
- FLVCR1: (validated, p 1.64e-5)
- FLYWCH2: (validated, p 1.81e-4)
- FNBP1L: (potential, p 2.29e-4)
- FNBP4: (potential, p 3.91e-6)
- FNDC4: (potential, p 8.37e-4)
- FNTB: (potential, p 2.92e-5)
- FOCAD: (potential, p 5.28e-5)
- FOLR1: (potential, p 3.17e-4)
- FOXJ1: (validated, p 3.59e-4)
- FOXJ3: (potential, p 1.39e-6)
- FOXK1: (validated, p 6.98e-7)
- FOXK2 (forkhead box K2): (potential, p 1.59e-7)
- FOXM1: (validated, p 9.30e-5)
- FOXP4: (potential, p 6.81e-4)
- FPGT: (potential, p 5.85e-4)
- FRMD8: (potential, p 4.34e-6)
- FTH1: (validated, p 3.05e-4)
- FTL: (potential, p 4.85e-4)
- FTSJ1: (potential, p 2.25e-5)
- FTSJ3: (potential, p 1.16e-5)
- FUBP1: (potential, p 2.25e-7)
- FUCA2: (validated, p 1.55e-10)
- FUNDC1: (potential, p 2.22e-4)
- FUNDC2: (validated, p 2.29e-4)
- FXR1: (validated, p 3.39e-6)
- FZD7: (potential, p 6.01e-5)
- G2E3: (potential, p 1.23e-4)
- G3BP1: (potential, p 2.12e-5)
- G6PC3: (potential, p 4.17e-4)
- G6PD: (validated, p 2.01e-10)
- GABRG2: (potential, p 6.93e-5)
- GAGE1: (potential, p 1.18e-9)
- GAGE10: (potential, p 1.49e-8)
- GAGE12B: (potential, p 8.42e-8)
- GAGE12F: (potential, p 6.45e-9)
- GAGE12J: (potential, p 2.01e-5)
- GAGE13: (potential, p 2.27e-8)
- GAGE2A: (validated, p 2.00e-9)
- GALNS: (potential, p 3.32e-4)
- GAPDH: (validated, p 3.95e-6)
- GAR1: (validated, p 1.33e-5)
- GARS1: (potential, p 8.15e-7)
- GAS2L3: (potential, p 2.28e-7)
- GATC: (validated, p 8.66e-6)
- GATD1: (potential, p 9.85e-6)
- GBA1: (potential, p 5.76e-4)
- GCA: (potential, p 7.81e-4)
- GCLM: (potential, p 1.14e-5)
- GCN1: (potential, p 3.71e-6)
- GCNT3: (validated, p 3.52e-5)
- GDE1: (potential, p 2.87e-5)
- GDI2 (GDP dissociation inhibitor 2): (validated, p 9.00e-8)
- GDPD1: (validated, p 2.58e-5)
- GDPD3: (potential, p 3.27e-4)
- GEMIN2: (potential, p 2.11e-7)
- GEMIN5: (potential, p 8.84e-4)
- GEMIN6: (validated, p 4.22e-5)
- GEMIN7: (potential, p 2.39e-5)
- GEMIN8: (potential, p 1.90e-4)
- GGA1: (potential, p 3.17e-6)
- GGA3: (potential, p 5.46e-5)
- GGCT: (validated, p 1.53e-4)
- GGT7: (potential, p 1.21e-4)
- GINS1: (validated, p 3.07e-7)
- GINS2: (validated, p 7.63e-4)
- GINS3: (validated, p 1.75e-4)
- GINS4: (potential, p 8.65e-4)
- GIT1: (potential, p 7.26e-5)
- GLA: (validated, p 1.94e-5)
- GLB1: (potential, p 4.02e-4)
- GLDN: (potential, p 2.59e-4)
- GLG1: (potential, p 1.63e-4)
- GLIPR1: (potential, p 1.34e-4)
- GLMN: (potential, p 3.51e-7)
- GLMP: (potential, p 5.02e-6)
- GLO1: (validated, p 4.65e-4)
- GLRX2: (potential, p 6.77e-4)
- GLRX3: (potential, p 3.20e-8)
- GLTP: (potential, p 8.13e-5)
- GM2A: (potential, p 1.41e-6)
- GMDS: (potential, p 3.50e-4)
- GMEB1: (potential, p 4.78e-7)
- GMFB: (potential, p 3.62e-4)
- GMPPA: (validated, p 2.38e-5)
- GMPS (guanosine monophosphate synthase): (validated, p 3.28e-6)
- GNA12 (G protein subunit alpha 12): (potential, p 7.06e-4)
- GNAI3: (validated, p 1.71e-6)
- GNAZ: (potential, p 7.45e-4)
- GNB1: (validated, p 8.48e-5)
- GNB1L: (potential, p 1.06e-5)
- GNG5: (potential, p 5.82e-7)
- GNL2: (validated, p 2.47e-12)
- GNL3: (validated, p 7.31e-6)
- GNPDA1: (potential, p 8.41e-6)
- GNPTG: (potential, p 4.47e-5)
- GNS: (potential, p 3.42e-4)
- GOLGA3: (potential, p 6.46e-5)
- GOLGA4: (potential, p 2.01e-4)
- GOLM1: (potential, p 9.53e-4)
- GOLT1B: (validated, p 6.74e-5)
- GON7: (potential, p 3.36e-5)
- GORAB: (potential, p 3.66e-4)
- GORASP1: (potential, p 7.00e-5)
- GORASP2: (potential, p 3.45e-4)
- GOSR2: (potential, p 1.17e-4)
- GPANK1: (potential, p 9.20e-4)
- GPATCH3: (validated, p 1.08e-5)
- GPATCH4: (potential, p 3.73e-5)
- GPBP1L1 (GC-rich promoter binding protein 1 like 1): (potential, p 1.97e-4)
- GPC1: (potential, p 3.79e-6)
- GPD2: (potential, p 2.94e-4)
- GPHRB: (potential, p 2.34e-4)
- GPKOW: (validated, p 7.62e-4)
- GPN1: (validated, p 8.55e-7)
- GPN2: (potential, p 2.42e-6)
- GPN3: (validated, p 6.10e-5)
- GPR137: (potential, p 6.29e-4)
- GPRIN1: (validated, p 9.75e-6)
- GPS1: (potential, p 4.28e-7)
- GPSM2 (G protein signaling modulator 2): (validated, p 1.05e-6)
- GPX4: (potential, p 6.09e-4)
- GRAMD1A: (potential, p 1.40e-4)
- GRB2: (validated, p 4.13e-8)
- GRK6: (validated, p 9.30e-7)
- GRPEL2: (potential, p 4.86e-6)
- GRSF1: (potential, p 7.13e-7)
- GSDME: (potential, p 2.84e-5)
- GSK3A (glycogen synthase kinase 3 alpha): (potential, p 5.45e-5)
- GSPT1: (potential, p 6.38e-5)
- GSR: (potential, p 3.93e-6)
- GSS: (potential, p 8.01e-5)
- GTF2B: (potential, p 7.60e-4)
- GTF2E2: (potential, p 1.98e-4)
- GTF2H1: (potential, p 1.61e-8)
- GTF2H3: (potential, p 1.45e-5)
- GTF3A (general transcription factor IIIA): (validated, p 2.72e-4)
- GTF3C1: (potential, p 6.58e-7)
- GTF3C2: (potential, p 1.31e-6)
- GTF3C3: (potential, p 1.80e-5)
- GTF3C5: (potential, p 9.12e-4)
- GTF3C6: (validated, p 1.73e-7)
- GTPBP2: (potential, p 1.35e-5)
- GTPBP3: (validated, p 8.12e-5)
- GTPBP4: (validated, p 7.06e-10)
- GTPBP6: (potential, p 3.61e-4)
- GTPBP8: (potential, p 2.94e-4)
- GTSE1: (validated, p 2.08e-8)
- GUCY2C: (validated, p 1.31e-5)
- GYG1: (potential, p 4.20e-5)
- GZF1: (potential, p 7.56e-5)
- H2AX: (potential, p 1.58e-4)
- H2AZ1: (potential, p 1.55e-5)
- H2AZ2: (potential, p 2.57e-5)
- HADHA: (potential, p 5.45e-4)
- HARBI1: (potential, p 1.20e-8)
- HARS1: (potential, p 1.60e-7)
- HAT1: (validated, p 3.25e-5)
- HAUS1: (validated, p 9.13e-5)
- HAUS5: (potential, p 7.69e-4)
- HAUS6 (HAUS augmin like complex subunit 6): (potential, p 7.60e-5)
- HAUS7: (validated, p 5.89e-4)
- HAX1: (potential, p 9.45e-4)
- HCCS: (potential, p 6.62e-7)
- HCFC1 (host cell factor C1): (potential, p 7.84e-6)
- HDAC1 (histone deacetylase 1): (potential, p 2.99e-10)
- HDAC11: (validated, p 2.45e-6)
- HDAC2: (validated, p 1.81e-11)
- HDAC3: (potential, p 3.70e-4)
- HDAC4: (potential, p 3.36e-4)
- HDAC5: (potential, p 4.86e-4)
- HDDC2: (potential, p 7.11e-5)
- HDGF: (validated, p 2.91e-8)
- HDGFL2: (potential, p 4.56e-4)
- HDHD5: (potential, p 6.79e-4)
- HDLBP: (validated, p 4.75e-4)
- HEATR1: (potential, p 3.83e-4)
- HEATR3 (HEAT repeat containing 3): (potential, p 1.60e-4)
- HEATR5A: (potential, p 5.83e-5)
- HEATR6: (potential, p 1.93e-4)
- HECTD2: (potential, p 8.96e-4)
- HECTD3: (potential, p 5.70e-6)
- HELLS: (validated, p 1.33e-5)
- HES4: (potential, p 3.55e-4)
- HEXB: (potential, p 5.34e-10)
- HGS: (potential, p 2.48e-4)
- HHEX: (potential, p 1.75e-4)
- HIKESHI: (potential, p 1.31e-4)
- HILPDA: (potential, p 5.46e-12)
- HINT1: (potential, p 4.42e-4)
- HIPK1: (potential, p 8.47e-4)
- HJURP: (validated, p 1.96e-6)
- HK2: (potential, p 1.44e-4)
- HLA-DPB1: (potential, p 6.90e-4)
- HM13 (histocompatibility minor 13): (validated, p 2.81e-4)
- HMGA1: (validated, p 1.03e-6)
- HMGB2: (validated, p 1.02e-6)
- HMGN1: (potential, p 2.23e-5)
- HMGN2: (validated, p 6.94e-5)
- HMGXB3: (potential, p 2.30e-4)
- HMMR: (validated, p 4.04e-8)
- HMOX1: (potential, p 2.50e-4)
- HNRNPA3: (validated, p 2.89e-5)
- HNRNPAB: (potential, p 9.32e-4)
- HNRNPC: (potential, p 5.19e-5)
- HNRNPD: (potential, p 2.91e-4)
- HNRNPF: (potential, p 8.62e-4)
- HNRNPH1: (potential, p 7.08e-10)
- HNRNPH3: (potential, p 1.32e-8)
- HNRNPK (heterogeneous nuclear ribonucleoprotein K): (validated, p 3.87e-4)
- HNRNPL: (validated, p 2.39e-5)
- HNRNPLL: (potential, p 5.49e-5)
- HNRNPM: (validated, p 3.76e-5)
- HNRNPR: (potential, p 5.22e-4)
- HNRNPU: (validated, p 6.53e-5)
- HNRNPUL2: (potential, p 7.45e-4)
- HOMER3 (homer scaffold protein 3): (potential, p 2.20e-5)
- HOXD9: (potential, p 7.69e-6)
- HP1BP3: (validated, p 8.74e-4)
- HPCAL1: (potential, p 4.92e-4)
- HRAS: (validated, p 5.53e-6)
- HRCT1: (potential, p 1.97e-4)
- HROB: (potential, p 3.75e-4)
- HSBP1L1: (validated, p 1.64e-4)
- HSD17B12: (potential, p 3.11e-4)
- HSF1: (potential, p 9.87e-5)
- HSF2: (validated, p 6.25e-7)
- HSP90AA1: (potential, p 1.15e-5)
- HSP90AB1: (validated, p 3.93e-4)
- HSPA14: (validated, p 2.05e-6)
- HSPA8: (potential, p 5.07e-5)
- HSPB8: (potential, p 2.98e-4)
- HSPBAP1: (potential, p 1.64e-6)
- HSPBP1: (validated, p 3.53e-4)
- HSPD1: (validated, p 6.92e-6)
- HSPH1: (potential, p 1.28e-4)
- HTRA2: (validated, p 1.17e-5)
- HTRA3: (potential, p 5.44e-4)
- HUS1: (potential, p 1.90e-6)
- HYCC1: (potential, p 6.47e-5)
- HYLS1: (potential, p 2.21e-4)
- IAH1: (validated, p 9.45e-4)
- ICAM4: (potential, p 2.96e-4)
- ICE1: (potential, p 1.25e-5)
- ICMT: (validated, p 9.01e-5)
- IDH3B (isocitrate dehydrogenase (NAD(+)) 3 non-catalytic subunit beta): (validated, p 1.04e-5)
- IER3IP1: (validated, p 7.86e-4)
- IER5: (potential, p 3.75e-4)
- IFI35: (potential, p 8.68e-4)
- IFITM2: (potential, p 6.71e-4)
- IFRD1: (potential, p 2.78e-4)
- IFT20: (validated, p 8.10e-5)
- IFT25: (potential, p 1.15e-7)
- IFT52: (potential, p 5.11e-5)
- IGF2R: (potential, p 6.08e-4)
- IGFBP3: (potential, p 1.96e-4)
- IGLV5-52: (potential, p 1.77e-4)
- IGSF3: (validated, p 1.95e-5)
- IK: (potential, p 1.86e-6)
- IKBIP: (validated, p 2.98e-4)
- IL15RA: (validated, p 7.22e-6)
- IL4I1: (potential, p 8.69e-4)
- ILF2: (potential, p 9.59e-5)
- ILF3: (potential, p 2.43e-4)
- ILK: (potential, p 7.44e-4)
- ILKAP: (validated, p 6.02e-6)
- IMMP1L: (potential, p 2.82e-6)
- IMMT: (validated, p 2.00e-6)
- IMPDH1: (potential, p 2.75e-8)
- IMPDH2: (validated, p 7.42e-5)
- INCENP (inner centromere protein): (validated, p 1.49e-4)
- INF2: (potential, p 1.26e-7)
- ING5: (potential, p 1.93e-7)
- INPP5F: (potential, p 3.99e-5)
- INPPL1: (potential, p 1.21e-4)
- INTS1: (potential, p 3.48e-6)
- INTS11: (potential, p 5.03e-4)
- INTS12: (potential, p 1.36e-5)
- INTS13: (potential, p 2.04e-13)
- INTS4 (integrator complex subunit 4): (potential, p 1.23e-6)
- INTS8: (potential, p 1.86e-6)
- IPO11: (potential, p 4.70e-4)
- IPO13: (potential, p 6.82e-8)
- IPO4: (validated, p 4.46e-7)
- IPO7: (potential, p 1.21e-4)
- IPO9: (potential, p 1.21e-5)
- IQCB1: (potential, p 3.74e-5)
- IQCC: (potential, p 1.61e-5)
- IQCE: (potential, p 1.69e-4)
- IQGAP3: (validated, p 4.53e-5)
- IRAK1: (validated, p 2.10e-4)
- IRAK2: (validated, p 6.14e-4)
- IRF3 (interferon regulatory factor 3): (potential, p 2.49e-5)
- ISCA1: (potential, p 3.99e-4)
- ISG20L2: (potential, p 4.47e-5)
- ISY1: (validated, p 3.20e-5)
- ISY1-RAB43: (potential, p 6.86e-4)
- ITGA5: (potential, p 5.01e-6)
- ITGAM (integrin subunit alpha M): (potential, p 1.80e-4)
- ITGAV: (potential, p 3.68e-4)
- ITGB1BP1: (validated, p 6.43e-8)
- ITGB3BP: (potential, p 3.51e-5)
- ITPA: (validated, p 4.24e-6)
- IVNS1ABP: (potential, p 6.99e-4)
- JAGN1: (validated, p 1.33e-4)
- JARID2: (potential, p 7.84e-4)
- JKAMP: (potential, p 1.97e-5)
- JMJD6: (validated, p 5.74e-6)
- JOSD1: (potential, p 7.63e-5)
- JOSD2: (potential, p 9.04e-5)
- JPT1: (potential, p 5.87e-9)
- JPT2 (Jupiter microtubule associated homolog 2): (potential, p 3.05e-5)
- JTB: (potential, p 5.02e-5)
- KAT2A: (potential, p 4.33e-4)
- KATNA1: (potential, p 8.88e-8)
- KATNB1: (potential, p 1.06e-5)
- KBTBD2: (potential, p 8.60e-5)
- KCMF1: (validated, p 7.24e-4)
- KCNJ11: (potential, p 8.17e-5)
- KCTD10: (potential, p 6.74e-4)
- KCTD17: (potential, p 2.99e-5)
- KCTD5: (validated, p 2.56e-5)
- KCTD6: (potential, p 1.79e-4)
- KCTD7: (potential, p 4.69e-5)
- KDELR1: (validated, p 1.55e-6)
- KDELR3: (potential, p 2.09e-4)
- KDM1A: (validated, p 1.41e-10)
- KDM3A: (potential, p 9.48e-6)
- KDM4A: (potential, p 9.37e-5)
- KDM5C: (potential, p 3.09e-5)
- KDM6A: (potential, p 1.80e-4)
- KHDC4: (potential, p 4.23e-5)
- KHDRBS1: (validated, p 2.79e-5)
- KIAA0319L: (potential, p 1.18e-5)
- KIAA0753 (KIAA0753): (potential, p 8.44e-4)
- KIAA0930: (potential, p 3.06e-7)
- KIAA1217: (potential, p 8.58e-4)
- KIAA2013 (KIAA2013): (validated, p 2.90e-4)
- KIF11: (validated, p 7.61e-7)
- KIF13A (kinesin family member 13A): (potential, p 2.47e-4)
- KIF18A: (validated, p 4.54e-6)
- KIF18B: (validated, p 1.05e-6)
- KIF20A: (validated, p 2.10e-9)
- KIF21A: (potential, p 4.55e-4)
- KIF22 (kinesin family member 22): (potential, p 4.05e-5)
- KIF23: (validated, p 9.80e-6)
- KIF2A: (potential, p 1.96e-4)
- KIF2C: (validated, p 6.27e-8)
- KIF4A: (validated, p 2.45e-7)
- KIF9: (potential, p 3.20e-4)
- KIFC1: (validated, p 4.08e-7)
- KLHDC3: (validated, p 4.14e-5)
- KLHDC8B: (potential, p 9.41e-4)
- KLHL12: (potential, p 8.07e-4)
- KLHL17: (potential, p 5.62e-5)
- KLHL18: (potential, p 4.90e-4)
- KLHL27: (potential, p 1.10e-4)
- KLHL7: (potential, p 3.70e-5)
- KMT5A: (potential, p 1.99e-8)
- KMT5B: (potential, p 8.79e-4)
- KNOP1: (potential, p 1.62e-7)
- KNSTRN: (potential, p 1.88e-4)
- KNTC1: (potential, p 1.08e-4)
- KPNA2: (validated, p 1.53e-10)
- KPNA5: (potential, p 5.30e-4)
- KPNA6: (potential, p 3.41e-6)
- KPTN: (potential, p 3.57e-6)
- KRABD3: (potential, p 5.30e-5)
- KRABD4: (potential, p 1.96e-5)
- KREMEN1: (potential, p 7.19e-4)
- KRI1: (potential, p 8.36e-4)
- KRT17: (potential, p 7.57e-4)
- KRT20: (potential, p 6.32e-4)
- KRTCAP2: (potential, p 2.16e-4)
- KSR1: (potential, p 2.78e-4)
- KTI12 (KTI12 chromatin associated homolog): (validated, p 1.97e-5)
- KTN1: (potential, p 5.55e-5)
- KXD1: (potential, p 1.27e-5)
- L3MBTL2 (L3MBTL histone methyl-lysine binding protein 2): (potential, p 3.10e-4)
- LAGE3: (validated, p 3.56e-4)
- LAMB1: (potential, p 7.77e-4)
- LAMTOR1 (late endosomal/lysosomal adaptor, MAPK and MTOR activator 1): (validated, p 5.38e-4)
- LAMTOR3: (potential, p 1.44e-5)
- LAMTOR5 (late endosomal/lysosomal adaptor, MAPK and MTOR activator 5): (potential, p 1.06e-4)
- LAPTM4B: (validated, p 1.80e-5)
- LARP4B: (potential, p 3.46e-4)
- LARS1: (potential, p 3.06e-5)
- LASP1: (potential, p 9.95e-5)
- LBHD1: (potential, p 2.37e-7)
- LBR: (potential, p 3.28e-4)
- LCLAT1: (validated, p 2.12e-4)
- LCORL (ligand dependent nuclear receptor corepressor like): (validated, p 3.96e-4)
- LDAH: (potential, p 4.33e-5)
- LDHA: (validated, p 6.75e-9)
- LEPROTL1 (leptin receptor overlapping transcript like 1): (potential, p 3.61e-4)
- LETM1: (potential, p 3.78e-4)
- LGALS1: (potential, p 3.67e-5)
- LHFPL2 (LHFPL tetraspan subfamily member 2): (potential, p 1.85e-4)
- LIMK1: (potential, p 2.70e-5)
- LIN52: (potential, p 9.92e-6)
- LIN9: (potential, p 1.14e-4)
- LIPT1: (potential, p 1.37e-5)
- LIX1L: (potential, p 2.14e-4)
- LLGL1: (potential, p 3.08e-4)
- LLPH: (validated, p 6.90e-10)
- LMAN2L: (validated, p 5.69e-4)
- LMBR1L: (potential, p 7.32e-4)
- LMNB1: (validated, p 4.21e-6)
- LMNB2: (validated, p 1.74e-4)
- LMO4: (potential, p 5.07e-4)
- LOC122455342: (potential, p 3.25e-4)
- LOC128706665: (potential, p 1.96e-4)
- LOC128706666: (potential, p 2.58e-4)
- LONP1: (potential, p 3.27e-4)
- LOX: (potential, p 3.90e-4)
- LPCAT1: (validated, p 1.78e-4)
- LPCAT2: (validated, p 3.54e-4)
- LPCAT4: (potential, p 3.46e-5)
- LRCH3: (potential, p 1.65e-4)
- LRP10: (potential, p 9.31e-5)
- LRP11 (LDL receptor related protein 11): (validated, p 3.55e-5)
- LRPPRC: (validated, p 1.22e-5)
- LRRC14: (potential, p 5.74e-4)
- LRRC23 (leucine rich repeat containing 23): (potential, p 3.72e-5)
- LRRC41: (potential, p 4.56e-8)
- LRRC42: (potential, p 1.58e-6)
- LRRC47: (validated, p 2.96e-4)
- LRRC58: (validated, p 5.13e-4)
- LRRC59 (leucine rich repeat containing 59): (validated, p 1.27e-5)
- LSG1: (potential, p 1.91e-5)
- LSM10: (potential, p 1.73e-6)
- LSM12: (potential, p 8.58e-4)
- LSM14B: (validated, p 1.78e-5)
- LSM2 (LSM2 homolog, U6 small nuclear RNA and mRNA degradation associated): (validated, p 3.81e-5)
- LSM4: (validated, p 2.49e-4)
- LSM5: (validated, p 4.87e-6)
- LSM7: (potential, p 5.60e-5)
- LSM8: (potential, p 2.54e-4)
- LTBP1: (potential, p 6.99e-4)
- LTBR (lymphotoxin beta receptor): (validated, p 7.58e-4)
- LTV1: (potential, p 1.08e-5)
- LUC7L2: (potential, p 1.50e-5)
- LUC7L3: (potential, p 1.51e-5)
- LY96: (potential, p 7.38e-4)
- LYAR: (validated, p 8.67e-7)
- LYPLA2: (potential, p 6.08e-8)
- LYRM4: (validated, p 8.39e-5)
- LYSET: (potential, p 1.63e-7)
- LZIC (leucine zipper and CTNNBIP1 domain containing): (validated, p 2.08e-4)
- MACIR: (potential, p 9.29e-6)
- MACROH2A1: (potential, p 1.35e-5)
- MAD1L1 (mitotic arrest deficient 1 like 1): (potential, p 7.62e-5)
- MAD2L2: (validated, p 5.49e-4)
- MAEA: (potential, p 1.58e-4)
- MAF1: (potential, p 3.69e-4)
- MAFG: (validated, p 3.65e-6)
- MAGEA12: (potential, p 2.38e-4)
- MAGEA2: (potential, p 2.41e-5)
- MAGEA3: (potential, p 2.63e-4)
- MAGEA6: (potential, p 1.88e-4)
- MAGED2: (potential, p 6.35e-4)
- MAGEF1: (validated, p 5.28e-4)
- MAK16: (potential, p 4.46e-4)
- MALSU1: (potential, p 4.38e-4)
- MAMSTR: (potential, p 5.35e-5)
- MAN1B1: (validated, p 2.00e-5)
- MANBAL (mannosidase beta like): (validated, p 1.18e-5)
- MANEAL: (validated, p 8.96e-4)
- MANF (mesencephalic astrocyte derived neurotrophic factor): (potential, p 6.11e-4)
- MAP1LC3B2: (potential, p 1.14e-4)
- MAP3K7: (potential, p 6.81e-5)
- MAP4: (potential, p 1.67e-4)
- MAP7D1: (potential, p 6.75e-4)
- MAP7D3: (potential, p 2.36e-4)
- MAPK1IP1L (mitogen-activated protein kinase 1 interacting protein 1 like): (potential, p 4.13e-4)
- MAPK3 (mitogen-activated protein kinase 3): (validated, p 7.45e-5)
- MAPK7: (potential, p 9.21e-5)
- MAPKAP1: (potential, p 5.82e-4)
- MAPKAPK5: (validated, p 9.68e-10)
- MAPRE1: (potential, p 1.25e-4)
- MAPT: (potential, p 6.92e-5)
- MARCKS: (validated, p 1.23e-9)
- MARCKSL1: (validated, p 8.35e-7)
- MARK2: (potential, p 2.43e-4)
- MARK3 (microtubule affinity regulating kinase 3): (potential, p 7.17e-6)
- MARS1: (potential, p 2.29e-6)
- MAST2: (potential, p 1.59e-8)
- MASTL (microtubule associated serine/threonine kinase like): (potential, p 1.01e-5)
- MAT2A: (potential, p 6.70e-4)
- MATN3: (potential, p 6.84e-5)
- MATR3: (potential, p 5.82e-4)
- MAZ: (validated, p 4.92e-5)
- MBD1: (potential, p 1.32e-4)
- MBD3: (potential, p 3.79e-5)
- MBOAT7: (potential, p 4.59e-4)
- MCM10: (validated, p 8.32e-9)
- MCM2: (validated, p 1.10e-6)
- MCM3: (validated, p 4.66e-5)
- MCM4: (validated, p 2.36e-5)
- MCM5: (validated, p 4.86e-5)
- MCM6: (validated, p 1.03e-6)
- MCM7: (validated, p 8.66e-5)
- MCM8: (potential, p 1.00e-6)
- MCMDC2: (potential, p 7.97e-5)
- MCRIP1: (potential, p 3.75e-4)
- MCRS1: (potential, p 2.84e-5)
- ME1: (potential, p 1.54e-4)
- ME2: (potential, p 1.03e-7)
- MED1: (potential, p 8.50e-4)
- MED10: (potential, p 1.91e-7)
- MED15: (potential, p 2.76e-4)
- MED18: (potential, p 4.39e-5)
- MED19: (validated, p 1.34e-8)
- MED20: (potential, p 5.69e-4)
- MED22: (potential, p 7.79e-6)
- MED25: (potential, p 2.96e-5)
- MED6: (potential, p 2.20e-5)
- MED7: (potential, p 1.04e-5)
- MED8: (validated, p 1.44e-8)
- MELK (maternal embryonic leucine zipper kinase): (validated, p 8.63e-7)
- MEMO1: (validated, p 1.81e-7)
- MEN1: (potential, p 1.51e-5)
- METAP1: (potential, p 9.69e-8)
- METAP2 (methionyl aminopeptidase 2): (potential, p 2.73e-4)
- METTL1: (potential, p 1.23e-7)
- METTL18: (potential, p 2.67e-4)
- METTL23: (validated, p 5.32e-6)
- METTL3 (methyltransferase 3, N6-adenosine-methyltransferase complex catalytic subunit): (potential, p 8.46e-6)
- METTL4: (potential, p 5.91e-5)
- METTL5: (validated, p 3.27e-6)
- METTL6: (potential, p 3.20e-7)
- METTL8: (potential, p 1.75e-4)
- METTL9: (potential, p 2.73e-4)
- MEX3A: (potential, p 7.80e-9)
- MEX3C: (potential, p 2.53e-4)
- MFAP1: (validated, p 5.12e-6)
- MFF: (validated, p 6.74e-7)
- MFN1: (potential, p 6.53e-4)
- MFSD12: (potential, p 3.21e-4)
- MGME1: (potential, p 5.42e-7)
- MICALL1: (potential, p 1.05e-4)
- MID1: (potential, p 1.63e-4)
- MID1IP1: (potential, p 7.22e-5)
- MIDN: (potential, p 8.43e-4)
- MIIP: (validated, p 4.46e-4)
- MIPOL1: (validated, p 6.01e-4)
- MIS18BP1: (potential, p 3.11e-4)
- MITD1: (potential, p 7.10e-6)
- MIX23: (validated, p 1.32e-6)
- MKI67: (validated, p 1.29e-5)
- MKKS (MKKS centrosomal shuttling protein): (potential, p 3.22e-4)
- MKNK1: (potential, p 4.36e-5)
- MKNK2: (potential, p 3.13e-6)
- MKRN2: (potential, p 3.06e-5)
- MLLT10: (potential, p 5.83e-6)
- MLST8: (validated, p 9.40e-4)
- MLXIP: (potential, p 3.92e-4)
- MMD: (validated, p 9.76e-5)
- MMP1: (potential, p 3.71e-7)
- MMP10: (potential, p 2.67e-5)
- MMP12: (validated, p 6.30e-5)
- MMP7: (potential, p 4.61e-4)
- MMP9: (potential, p 4.16e-4)
- MMS19: (potential, p 3.97e-4)
- MND1: (validated, p 4.86e-4)
- MOB1A: (potential, p 1.29e-4)
- MOB1B: (potential, p 6.64e-4)
- MOB3C: (potential, p 6.40e-4)
- MOB4: (potential, p 4.78e-5)
- MOCS3: (potential, p 2.49e-5)
- MOGS: (potential, p 1.34e-7)
- MORC2: (potential, p 2.84e-4)
- MORN2 (MORN repeat containing 2): (potential, p 2.17e-4)
- MPHOSPH6: (potential, p 7.10e-7)
- MPHOSPH8: (potential, p 1.86e-4)
- MPHOSPH9: (potential, p 4.98e-5)
- MPV17: (validated, p 3.01e-8)
- MPZL1: (potential, p 7.77e-5)
- MRE11: (potential, p 3.17e-4)
- MRFAP1: (potential, p 1.49e-4)
- MRGBP: (potential, p 2.34e-7)
- MRM2 (mitochondrial rRNA methyltransferase 2): (potential, p 6.50e-6)
- MRPL1 (mitochondrial ribosomal protein L1): (potential, p 2.70e-4)
- MRPL10: (validated, p 6.98e-6)
- MRPL11: (validated, p 2.42e-4)
- MRPL12 (mitochondrial ribosomal protein L12): (validated, p 3.38e-4)
- MRPL17: (potential, p 5.83e-4)
- MRPL18: (validated, p 2.61e-4)
- MRPL3: (validated, p 4.31e-7)
- MRPL30: (validated, p 7.25e-4)
- MRPL33: (validated, p 8.11e-4)
- MRPL35: (validated, p 1.53e-5)
- MRPL36: (potential, p 2.78e-5)
- MRPL37 (mitochondrial ribosomal protein L37): (validated, p 1.20e-6)
- MRPL39: (potential, p 1.92e-4)
- MRPL42: (validated, p 1.46e-6)
- MRPL44: (potential, p 3.61e-5)
- MRPL47: (validated, p 4.93e-5)
- MRPL48: (potential, p 6.57e-4)
- MRPL49: (potential, p 1.17e-4)
- MRPL51 (mitochondrial ribosomal protein L51): (validated, p 2.44e-4)
- MRPL58: (potential, p 9.76e-4)
- MRPL9: (potential, p 6.19e-7)
- MRPS15: (validated, p 2.75e-6)
- MRPS21: (potential, p 1.64e-4)
- MRPS23: (validated, p 1.98e-5)
- MRPS30: (potential, p 2.09e-6)
- MRPS35: (validated, p 5.33e-5)
- MRPS5: (validated, p 8.43e-5)
- MRPS6: (potential, p 1.65e-4)
- MRPS7: (validated, p 7.79e-4)
- MRPS9: (validated, p 1.91e-7)
- MRTO4 (MRT4 homolog, ribosome maturation factor): (validated, p 1.01e-11)
- MSANTD3: (potential, p 1.49e-5)
- MSANTD7: (potential, p 2.31e-6)
- MSC: (potential, p 7.72e-5)
- MSH2: (validated, p 2.60e-7)
- MSL3: (potential, p 1.42e-4)
- MSTO1: (potential, p 1.34e-5)
- MSX1: (potential, p 2.18e-4)
- MTA1: (potential, p 4.06e-5)
- MTA2 (metastasis associated 1 family member 2): (potential, p 7.45e-8)
- MTA3: (validated, p 3.39e-4)
- MTBP: (potential, p 4.03e-5)
- MTCH1: (validated, p 1.00e-5)
- MTCL1 (microtubule crosslinking factor 1): (potential, p 1.13e-4)
- MTERF4: (potential, p 5.98e-4)
- MTF1: (potential, p 1.59e-4)
- MTF2: (potential, p 8.89e-8)
- MTFP1: (validated, p 4.23e-4)
- MTFR2: (potential, p 1.03e-6)
- MTHFD1L: (potential, p 2.15e-6)
- MTMR2: (potential, p 3.93e-8)
- MTNAP1: (potential, p 3.27e-5)
- MTPAP: (potential, p 1.41e-4)
- MTPN: (potential, p 2.67e-4)
- MTRF1L: (potential, p 7.13e-4)
- MTRFR: (validated, p 4.05e-6)
- MUS81: (potential, p 6.26e-4)
- MUTYH: (potential, p 9.20e-8)
- MXD3 (MAX dimerization protein 3): (potential, p 1.13e-5)
- MYBL2: (validated, p 3.54e-9)
- MYCBP: (potential, p 1.73e-5)
- MYG1: (potential, p 4.54e-4)
- MYL6B: (validated, p 6.71e-6)
- MYO19: (potential, p 1.97e-5)
- MYPOP: (potential, p 8.54e-5)
- MYSM1: (potential, p 5.44e-4)
- MZT1: (validated, p 1.76e-5)
- MZT2B (mitotic spindle organizing protein 2B): (validated, p 3.37e-4)

Gene class: Unfavorable prognostic genes in Liver Hepatocellular Carcinoma (TCGA)
